Organism: Homo sapiens
Source: DisGeNET, all sources
Class: Sign or Symptom

Score below 0.1, mostly text-mined (9):
TRV-AAC1-4 ACVRL1 BMPR2 ENG EPO NPPB SCD ST2 RNPC3

Disease: Tricuspid Valve Regurgitation Velocity
UMLS: C4527152
